# unequal homologous chromosome segregation

Organism: Schizosaccharomyces pombe
Source: PomBase single-locus phenotype annotations

A cellular process phenotype in which homologous chromosomes are not segregated equally to the two spindle poles in the first meiotic nuclear division. For example, both homologs of one or more chromosomes may be segregated to the same spindle pole.

Genes whose perturbation gives this phenotype (20):
- klp5 (kinesin-8 family plus-end directed microtubule motor Klp5): klp5delta (deletion, microscopy) PMID:34346498
- skp1 (SCF ubiquitin ligase complex subunit Skp1): skp1-A7 (amino_acid_mutation, Not assayed or wild type, microscopy) PMID:22292001
- rec11 (meiotic cohesin complex STAG protein Rec11): rec11delta (deletion, microscopy) PMID:12665553
- mal3 (microtubule-binding protein Mal3): mal3delta (deletion, microscopy) PMID:24196444
- rec8 (meiotic cohesin complex kleisin subunit Rec8): rec8-RDRD (amino_acid_mutation, Not assayed or wild type, microscopy) PMID:14532136
- rec12 (DNA topoisomerase type II (DSB-forming) Rec12/Spo11): rec12delta (deletion, microscopy) PMID:11447128
- shk2 (PAK-like kinase Shk2): shk2delta (deletion, microscopy) PMID:30089908
- cnp1 (centromere-specific histone H3 CENP-A): cnp1-1 (amino_acid_mutation, Not assayed or wild type, microscopy) PMID:15930132
- cut1 (separase): cut1-206 (amino_acid_mutation, Not assayed or wild type, microscopy) PMID:14532136
- ssm4 (dynactin microtubule-binding subunit, p150-Glued Ssm4): ssm4delta (deletion, microscopy) PMID:15509865
- mis12 (MIS12/MIND complex Mis12): mis12-537 (amino_acid_mutation, Not assayed or wild type, microscopy) PMID:15930132
- meu13 (TBPIP family protein): meu13delta (deletion, microscopy) PMID:11447128
- alp14 (microtubule polymerase alp14): alp14delta (deletion, microscopy) PMID:23770679
- klp6 (kinesin-8 family plus-end directed microtubule motor Klp6): klp6delta (deletion, microscopy) PMID:34346498
- fbh1 (DNA helicase I, ubiquitin ligase F-box adaptor Fbh1): fbh1delta (deletion, microscopy) PMID:22292001
- mde2 (protein Mde2): mde2delta (deletion, microscopy) PMID:16169489
- rec7 (meiotic recombination protein Rec7): rec7delta (deletion, microscopy) PMID:11156975
- cnp3 (centromere protein): cnp3delta (deletion, microscopy) PMID:19758558
- rec10 (meiotic recombination protein Rec10): rec10delta (deletion, microscopy) PMID:12665553
- mph1 (dual-specificity protein kinase Mph1): mph1delta (deletion, microscopy) PMID:23370392

Identifier: FYPO:0000678
Synonyms: impaired disjunction of homologous chromosomes; impaired homologous chromosome disjunction; unequal chromosome disjunction during meiosis I; unequal homologous chromosome disjunction
Parent terms: is a unequal meiotic chromosome segregation; is a abnormal homologous chromosome segregation
